# cellular response to leukemia inhibitory factor

Organism: Homo sapiens
Source: miEAA, miRPathDB GO Biological process mature

microRNAs (11):
- hsa-miR-320c
- hsa-miR-101-3p
- hsa-miR-30d-5p
- hsa-miR-22-3p
- hsa-miR-30b-5p
- hsa-miR-203a-3p
- hsa-miR-30e-5p
- hsa-miR-155-5p
- hsa-miR-181b-5p
- hsa-miR-30c-5p
- hsa-miR-3678-3p
